Disease: spondylocostal dysostosis 6
Species: Xenopus tropicalis
Database: Alliance of Genome Resources disease annotations
Description: A spondylocostal dysostosis that has material basis in homozygous or compound heterozygous mutation in the RIPPLY2 gene on chromosome 6q14.2.
Identifier: DOID:0112360
Synonyms: RIPPLY2-related condition; SCDO6; spondylocostal dysostosis 6, autosomal recessive
Parent terms: is a Spondylocostal Dysostosis, Autosomal Recessive
Evidence codes: IEA electronic annotation

Associated genes (2):
- ripply2 (ripply transcriptional repressor 2): implicated via orthology, IEA based on RIPPLY2 (Hsa), Ripply2 (Mmu)
- ripply2.2 (ripply2 homolog, gene 2): implicated via orthology, IEA based on RIPPLY2 (Hsa), Ripply2 (Mmu)
